# Abnormal abdomen morphology

Organism: Homo sapiens
Source: Human Phenotype Ontology gene annotations
Further genes annotated only to more specific terms: 909

A structural abnormality of the abdomen ('belly'), that is, the part of the body between the pelvis and the thorax.

Genes with this phenotype in their diseases (4):
- TMEM67 (transmembrane protein 67): COACH syndrome 1 (OMIM:216360)
- SPTBN1 (spectrin beta, non-erythrocytic 1): developmental delay, impaired speech, and behavioral abnormalities (OMIM:619475, 1/29)
- ESCO2 (establishment of sister chromatid cohesion N-acetyltransferase 2): Juberg-Hayward Syndrome (OMIM:216100)
- MCOLN1 (mucolipin TRP cation channel 1): mucolipidosis type IV (OMIM:252650)

Identifier: HP:0001438
Synonyms: Abnormality of abdomen morphology; Abnormality of abdomen structure; Abnormality of the abdomen
Parent terms: is a Abnormality of the digestive system
Child terms with annotated genes: Ascites (147); Visceromegaly (797); Abdominal organ duplication (51); Abdominal mass (34); Pelvic mass (3); Abdominal adhesions (1)
